Gene list: PMC7566602-41598 2020 74540 MOESM6 ESM.xlsx-IR Intron retention-Supplementary Table S5 List Of Associations Between Expression Of Splicing Factor And PSI Of AS Exons IR INSR
Species: Homo sapiens
Database: Enrichr library Rummagene kinases
Study: PMC7566602
Set type: gene sets mined from supplementary tables of open-access papers
Resource: https://rummagene.com/

Genes (156):
AQR, BARD1, C1QBP, CCAR1, CDC40, CDC5L, CELF1, CELF2, CELF6, CIRSR, CLK1, CLN5, CLNS1A, CPSF3, CPSF7, CSTF1, CSTF2, DDX20, DDX23, DDX42, DDX46, DEK, DHX15, DHX32, DHX38,
DHX8, DHX9, DNAJC8, EFTUD2, EIF4A3, FRG1, FUS, GEMIN4, GEMIN5, GEMIN6, GEMIN7, GEMIN8, HNRNPA1, HNRNPA1L2, HNRNPA1L3, HNRNPA2B1, HNRNPD, HNRNPH1, HNRNPH3, HNRNPK, HNRNPL, HNRNPM, HNRNPR, HNRNPU, HNRNPUL1,
KHDRBS3, KHSRP, KYAT3, LGALS3, LSM11, LSM3, LSM4, LSM5, MAGOH, MAGOHB, MELK, MTREX, NAA11, NCBP1, NONO, PAPOLA, PCBP2, PHF5A, PLRG1, PNN, POLR2C, POLR2D, POLR2F, POLR2H, POLR2I,
POLR2J, POLR2J2, POLR2J3, PPAN, PPAN-P2RY11, PPIL1, PPM1G, PPP1R8, PPP4R2, PRPF18, PRPF19, PRPF38A, PRPF38B, PRPF40B, PRPF8, PTBP1, PTBP2, PUF60, QKI, RBM17, RBM25, RBM28, RBM4B, RBM5, RNPS1,
RSRC1, SF1, SF3A3, SF3B2, SF3B3, SF3B6, SFPQ, SLU7, SNRNP200, SNRNP25, SNRNP27, SNRNP40, SNRNP48, SNRPA, SNRPA1, SNRPB, SNRPC, SNRPD1, SNRPD2, SNRPD3, SNRPF, SNU13, SNUPN, SNW1, SON,
SRPK1, SRRM1, STRAP, SYF2, SYNCRIP, TARDBP, TCERG1, TFIP11, THOC1, TNPO3, TRA2A, TRA2B, TSEN2, TTF2, TXNL4A, TXNL4B, U2AF1, U2AF1L4, U2AF2, UPF3B, USP39, VIRMA, WAC, WBP11, WBP4,
WDR25, WDR77, YBX1, ZMAT5, ZRSR2, ZRSR2P1
